# RNA repair

Organism: Macaca mulatta
Source: Gene Ontology annotations
Aspect: biological process
Evidence codes: IBA biological aspect of ancestor; IEA electronic annotation

Any process that results in the repair of damaged RNA.

Genes annotated directly (1):
- FTO (FTO alpha-ketoglutarate dependent dioxygenase): involved in, IEA; IBA

Identifier: GO:0042245
Parent terms: is a RNA metabolic process
